single-stranded DNA endonuclease activity
Nakaseomyces glabratus CBS 138, Gene Ontology annotations

Catalysis of the hydrolysis of ester linkages within a single-stranded deoxyribonucleic acid molecule by creating internal breaks.

Identifier: GO:0000014
Synonyms: single-stranded DNA endodeoxyribonuclease activity
Parent terms: is a DNA endonuclease activity; is a hydrolase activity, acting on ester bonds
Child terms with annotated genes: 3' overhang single-stranded DNA endonuclease activity (1); 5' overhang single-stranded DNA endonuclease activity (1)
Aspect: molecular function
Evidence codes: IEA electronic annotation

Genes annotated directly (1):
- NUC1 (ribonuclease): enables, IEA

Further genes annotated to more specific terms (2):
CAGL0I02222g, CAGL0J09526g
